Organism: Rattus norvegicus
Source: Gene Ontology annotations
Aspect: biological process
Evidence codes: IEA electronic annotation; ISO sequence orthology

Genes annotated directly (2):
- C10h17orf99 (similar to human chromosome 17 open reading frame 99): involved in, IEA; ISO
- Xcl1 (X-C motif chemokine ligand 1): involved in, ISO

GO term: positive regulation of immunoglobulin production in mucosal tissue
Any process that activates or increases the frequency, rate or extent of immunoglobulin production in mucosal tissue.
Identifier: GO:2000558
Synonyms: positive regulation of antibody production in mucosal tissue
Parent terms: is a positive regulation of immunoglobulin production; is a positive regulation of immunoglobulin mediated immune response; is a regulation of immunoglobulin production in mucosal tissue
Regulates: positively regulates immunoglobulin production in mucosal tissue
